Cell type: Spermatocytes, Testicle
Species: Mus musculus
Database: singleCellBase
Subtypes: Early spermatocytes; Spermatocytes 1; Spermatocytes 2; Spermatogonia; Spermatogonial stem cell
Papers: Dynamic transcriptome profiles within spermatogonial and spermatocyte populations during postnatal testis maturation revealed by single-cell sequencing | Staged developmental mapping and X chromosome transcriptional dynamics during Mouse spermatogenesis | Characterization of germ cell differentiation in the male Mouse through single-cell RNA sequencing
Tissue: Testicle

Markers, PMID 30893341 (4):
- Mecom (MDS1 and EVI1 complex locus)
- Meioc (meiosis specific with coiled-coil domain)
- Smc3 (structural maintenance of chromosomes 3)
- Top2a (topoisomerase (DNA) II alpha)

Markers, PMID 30890697 (1):
Piwil1

Markers, PMID 30893341 (4):
H2ax, Sycp1, Sycp2, Sycp3

Markers, PMID 29695820 (5):
Tdrd1, Piwil2, Hormad1, Gpat2, Meioc

Markers, PMID 29695820 (2):
Prss42, Prss43

Markers, PMID 29695820 (3):
Crabp1, Esx1, Dazl

Markers, PMID 30890697 (1):
- Dmrt1 (doublesex and mab-3 related transcription factor 1)

Markers, PMID 30890697 (1):
- NA

Markers, PMID 30893341 (4):
Sall4, Zbtb16, Sohlh1, Dmrt1

Markers, PMID 30890697 (8):
Egr2, Eomes, Etv5, Gfra1, Id4, Lhx1, Nanos2, Ret
